Transcription factor: GATAD2A (GATA zinc finger domain containing 2A)
Species: Homo sapiens
Database: ChEA3 tissue library, skin
Content: genes co-expressed with the factor in samples of this tissue

Co-expressed genes (300):
REXO1, SMARCA4, NACC1, HNRNPUL1, PTBP1, HCFC1, BAG6, PPP6R1, SEPTIN9, KHSRP, ARF3, DDX54, CLUH, CCAR2, STRN4, PRRC2A, FZR1, RABL6, SART1, INTS1, PHRF1, CAPN15, DCAF15, SBF1, UPF1,
PCNX3, UBTF, EIF4G1, CDC42BPB, VARS1, SCAF1, ATXN7L3, SF1, DHX37, FBXL19, NEURL4, MTA1, SCRIB, SZRD1, DAZAP1, DNM2, ARHGDIA, CARM1, CIC, NELFB, U2AF2, TRIM28, CENPB, BAHD1, GIT1,
RAVER1, AKT2, TELO2, PSMD3, TMEM259, KDM5C, WIZ, PTPN23, TTLL12, INCENP, SF3A1, SNRNP70, GNA11, ATXN2L, USF2, PPP1R9B, ZNF316, FBRSL1, SRRT, LLGL1, ANKRD52, CSK, SYMPK, TAOK2, CNOT3,
AP3D1, SAFB, STARD3, CSNK1G2, HNRNPAB, CEP131, RAB35, PELP1, MFN2, USP5, AP2A1, MBD3, HGS, CTDP1, DGKZ, TCF3, ILF3, RANGAP1, UBA1, POLR2A, FOXK2, NCOR2, RAI1, ZNF598, HNRNPL,
SUPT5H, HIRA, RPTOR, DAG1, SLC4A2, SF3A2, MGRN1, ZNF653, MTA2, PRKCSH, CLPTM1, ERF, KMT2B, CHERP, HSF1, PIEZO1, PLXNA1, GTF3C1, PLCB3, SIN3B, RBM15B, CEP170B, RALY, HDGF, TRAF7,
POLRMT, ATAD3A, TNPO2, RAB11FIP3, MLLT1, NDOR1, CLASRP, PIAS4, ZC3H18, ZNF865, ANAPC2, MARK2, LSM14B, SKI, EDC4, WDR45B, TAF6L, SGTA, SMARCD1, ACIN1, TBC1D9B, AP1B1, STK11, GSK3A, VAC14,
GCN1, NCK2, POLD1, GLYR1, PPP1R12C, LONP1, EIF4H, ZNF777, CAMSAP1, PFKL, MAPKAPK2, PLCG1, DNAJC5, AKT1, WDTC1, DHX34, KLHL25, LMNB2, DVL3, MAP7D1, SENP3, ATP13A2, GNB1, RANBP3, PAK4,
KIF1C, TOLLIP, USP19, CDK16, HNRNPUL2, CASKIN2, CACTIN, DHX30, ZC3H7B, PLEKHM2, RCC2, ACTN4, DOT1L, MAZ, INF2, USP20, DGCR2, CIZ1, PRPF19, CDC37, ZC3H3, ZNF512B, MED24, SF3B2, HNRNPM,
TRABD, BTBD2, ZNF205, CALM3, SAMD4B, SPINDOC, KLC2, CPSF1, RAPGEF1, MED16, RNF40, ZNF787, SCAP, RAB1B, FBRS, AXIN1, EEF2, PES1, PIK3R2, QSOX2, EIF5A, MYO9B, SREBF2, WDR5, PNPLA6,
SLC27A4, KLF16, NCLN, PPAN-P2RY11, RNF126, GNB2, MOGS, FURIN, OGDH, NUP188, AGAP3, EIF3B, PPP5C, ELK1, ATP6V0C, VCP, LRRC45, MARK4, DHX38, XAB2, ATN1, IRF2BP1, CPSF7, SRRM2, NPLOC4,
DAPK3, ZDHHC18, RAB5C, RTEL1, FLNA, SRCAP, SUPT6H, PYGO2, BLTP2, MAP2K7, ZNF592, KCTD2, YBX1, LDB1, FKBP8, SMG5, UBE2I, GTPBP6, YKT6, GPRIN1, CLPTM1L, CHMP1A, HNRNPUL2-BSCL2, EPN1, TMEM184B,
ZDHHC5, POM121C, LARP1, TOMM40, RHOT2, CBARP, PBX2, SBNO2, THOP1, UBN1, TLE5, DVL1, BAHCC1, GAK, ABR, TSC22D4, ZMIZ2, HTT, GNL1, PLXNB2, BCAR1, FAAP100, SMARCB1, ARHGEF11, TMEM250
